Organism: Homo sapiens
Source: Harmonizome dataset CTD Gene-Disease Associations
Set type: disease
Association: gene-disease associations by manual literature curation
Measurement: association by literature curation

Genes (237):
CBL, RXFP2, ATRX, CHRM3, INSL3, ESR1, PGR, AR, CYP19A1, ESR2, CYP1A1, CYP11A1, STAR, NR1I2, LHB, CYP17A1, HSD17B1, AHR, NR5A1, FSHB, NR1I3, GNRH1, TSHB, CYP1B1, THRB,
VIM, CCND1, IGF1R, DNMT3A, NPM1, MSMO1, THRA, CDH2, HSD3B1, GJA1, SHBG, MAPK3, MAPK1, CASP3, CAT, JUN, IGF2, SOD2, CYP3A5, HSP90B1, CYP2B6, TTR, TFF1, CTSC, TIPARP,
SEPTIN11, GJB2, DNMT3B, CYP3A4, SOCS2, GADD45A, HSPA4, COMT, FABP5, CYP26A1, TAF1D, RABGGTB, KLF9, TGFB3, CASP8, BHLHE40, EGR1, CTTN, FMO1, SREBF1, CEBPB, F2R, FSHR, ODC1, IGF1,
ABCG2, DDIT3, GADD45G, HSPB1, PDGFRB, CEBPD, CALR, PSMD1, S100A8, CDH11, HSD11B2, MET, EPHX1, MAP1B, SLC6A3, ACTG2, CCN1, DNMT1, BDNF, BCL2, CASP9, INHBB, GPX1, BRCA1, DBH,
POMC, FOS, SOD1, CXCR4, GSK3B, KLHL24, CTNNB1, GSTP1, CARD6, PDCD6, PRSS35, LCN2, FHL2, SFN, ACTB, CYP2C8, SLC29A1, LHCGR, NR3C1, CCNF, IL6, HSPA5, CCNB1, S100A10, ABCC2,
EMP1, NR4A1, CEBPA, GPR19, GSTM1, GAS6, CYCS, TGFB1, ARSB, KIT, HMOX1, TNFRSF1A, GSTM2, MYLK, MEG3, MAP2K6, BAX, CD3G, SLC44A1, PIM1, PIK3CA, CD36, GAPDH, FADD, CLIP4,
TNF, ENC1, NEFL, CLU, MSMB, GAD1, BAG2, RIN2, DNAJB9, ARG2, DUSP1, NAMPT, UGT2B17, EGFR, NOTCH1, CDKN1C, CDH1, PGM3, POR, ALAS1, CABLES1, CPEB2, SLC41A2, KLK3, PDIA3,
JMJD6, GSR, ZNF551, MARCKSL1, RASL11B, PDCD5, PRL, UGP2, RCAN2, CREBBP, PLPP1, FZD1, EMP2, HSD17B11, MFAP4, NFKB1, HSPA9, IL1B, ATF3, MAFF, LDHA, GPRC5A, DDIT4L, NASP, ARPC1B,
CDC25C, PRKCE, NOTCH2, FAM131B, MYC, CDC20, MBNL2, SLC25A1, BASP1, EPHX2, TG, FBN2, NT5DC2, DUSP6, RGS3, BCL2L11, STAT2, EIF4G1, SHMT1, GNRHR, SLCO2A1, ANP32A, HOXA1, NPC2, ABCB1,
ANXA1, SLC27A1, TXNL1, GPX3, FUS, SLC2A4, GAD2, IGFBP7, CD59, PACSIN1, ZIC5, TNS1

Gene list: Cryptorchidism
Cryptorchidism (derived from the Greek κρυπτός, kryptos, meaning hidden and ὄρχις, orchis, meaning testicle) is the absence of one or both testes from the scrotum. It is the most common birth defect regarding male genitalia. In unique cases, cryptorchidism can develop later in life, often as late as young adulthood. About 3% of full-term and 30% of premature infant boys are born with at least one undescended testis. However, about 80% of cryptorchid testes descend by the first year of life (the majority within three months), making the true incidence of cryptorchidism around 1% overall. Cryptorchidism is distinct from monorchism the condition of having only one testicle. (Experimental Factor Ontology, EFO_0004562)
Link: http://ctdbase.org/detail.go?type=disease&acc=MESH:D003456
